Gene set: negative regulation of vasculature development
Species: Homo sapiens
Database: Harmonizome dataset GO Biological Process Annotations 2015
Description: Any process that stops, prevents or reduces the frequency, rate or extent of vasculature development. (Gene Ontology, GO_1901343)
Link: http://amigo.geneontology.org/amigo/term/GO:1901343
Set type: biological process

Genes (70):
ADGRB1, ADGRB2, ADGRB3, AGT, AMOT, ANGPT2, ANGPT4, APOH, BMP4, BMP7, CCL2, CCR2, CNMD, COL4A2, COL4A3, CRHR2, CX3CR1, CXCL10, DAB2IP, DLL4, FASLG, FOXC1, FOXO4, GDF2, GHRL,
GTF2I, HDAC5, HEY2, HHEX, HOXA5, HRG, IL17F, ITGB1BP1, KLF4, KLK3, KRIT1, MAP2K5, MMRN2, NF1, NOTCH1, NPPB, NPR1, OPTC, PDCD10, PDE3B, PF4, PML, PTPRM, RGCC, ROCK1,
ROCK2, SEMA3E, SEMA4A, SERPINE1, SERPINF1, SPARC, SPINK5, STAB1, STAT1, SULF1, TEK, THBS1, THBS2, THBS4, TIE1, TNMD, VASH1, WNT4, WT1, XDH
